MHP1 (Saccharomyces cerevisiae): relations recorded in curated interaction databases

MHP1 interacts with ART5 (IntAct) [PMID 17559233]; ATG13 (IntAct) [PMID 17559233]; CCR4 (BioGRID) [PMID 29158339]; CCT6 (BioGRID) [PMID 18511909]; CDC25 (IntAct) [PMID 17559233]; CDH1 (IntAct) [PMID 17559233]; HLR1 (IntAct) [PMID 17559233]; LRE1 (IntAct) [PMID 17559233]; LSP1 (IntAct) [PMID 17559233]; MAF1 (IntAct) [PMID 17559233]; MCM10 (IntAct) [PMID 17559233]; MKS1 (IntAct) [PMID 17559233]; NAB2 (BioGRID) [PMID 19840948]; NPR1 (IntAct) [PMID 17559233]; NUF2 (BioGRID) [PMID 17634282]; PEF1 (IntAct) [PMID 17559233]; PTK1 (IntAct) [PMID 17559233]; PTK2 (IntAct) [PMID 17559233]; RAI1 (IntAct) [PMID 17559233]; RBL2 (IntAct) [PMID 17559233]; RCN2 (IntAct) [PMID 17559233]; ROD1 (IntAct) [PMID 17559233]; RPF2 (IntAct/BioGRID) [PMID 21926967]; RPS3 (IntAct) [PMID 17559233]; SAP1 (IntAct) [PMID 17559233].
MHP1 interacts with SLX4 (IntAct) [PMID 17559233]; SND1 (IntAct) [PMID 17559233]; SNT1 (IntAct) [PMID 17559233]; SSA1 (IntAct) [PMID 17559233, 19536198]; SSA2 (IntAct) [PMID 17559233, 19536198]; SYT1 (IntAct) [PMID 17559233]; UTP6 (IntAct) [PMID 17559233]; XBP1 (IntAct) [PMID 17559233].